aromatic amino acid metabolic process
Candida tropicalis MYA-3404, Gene Ontology annotations

The chemical reactions and pathways involving aromatic amino acid family, amino acids with aromatic ring (phenylalanine, tyrosine, tryptophan).

Identifier: GO:0009072
Synonyms: aromatic amino acid family metabolic process; aromatic amino acid family metabolism
Parent terms: is a amino acid metabolic process; is a carboxylic acid metabolic process
Child terms with annotated genes: aromatic amino acid biosynthetic process (18); aromatic amino acid catabolic process (4)
Aspect: biological process
Evidence codes: IEA electronic annotation

Genes annotated directly (1):
- CTRG_01779 (uncharacterized protein): acts upstream of or within, IEA

Further genes annotated to more specific terms (20):
PHA2 CTRG_03852 ARO8 CTRG_05126 ARO2 TRP1 ARO7 CTRG_03162 HIS7 CTRG_03020 TYR1 ARO4 ARO1 ARO9 HIS3 TRP2 HIS5 ARO3 HIS1 HIS4
